Rab protein signal transduction
Gallus gallus, Gene Ontology annotations

An intracellular signaling cassette in which a small monomeric GTPase of the Rab subfamily relays a signal.

Identifier: GO:0032482
Parent terms: is a small GTPase-mediated signal transduction
Aspect: biological process
Evidence codes: IBA biological aspect of ancestor; IEA electronic annotation

Genes annotated directly (1):
- EXPH5 (exophilin 5): involved in, IBA

Genes annotated directly: involved in, IEA (10):
- MICALL2 (MICAL like 2)
- RAB12 (RAB12, member RAS oncogene family)
- RAB21 (RAB21, member RAS oncogene family)
- RAB30 (RAB30, member RAS oncogene family)
- RAB33B (RAB33B, member RAS oncogene family)
- RAB35 (RAB35, member RAS oncogene family)
- RAB39A (RAB39A, member RAS oncogene family)
- RAB39B (RAB39B, member RAS oncogene family)
- RAB9A (RAB9A, member RAS oncogene family)
- RAB9B (RAB9B, member RAS oncogene family)
